Compound: DOXOFYLLINE
Species: Homo sapiens
Database: Probes & Drugs

Targets (4):
- KMT2A (lysine methyltransferase 2A): biochemical pActivity 4.9
- ADORA2A (adenosine A2a receptor): antagonist
- ADRB2 (adrenoceptor beta 2): agonist
- PDE2A (phosphodiesterase 2A): inhibitor
